Antley-Bixler Syndrome, Autosomal Dominant
Homo sapiens, DisGeNET, all sources

UMLS: C2936791
Class: Disease or Syndrome

Score 0.3 or more (2):
- FGFR2 (fibroblast growth factor receptor 2)
- POR (cytochrome p450 oxidoreductase)

Score below 0.1, mostly text-mined (7):
- CYP2B6 (cytochrome P450 family 2 subfamily B member 6)
- CYP51A1 (cytochrome P450 family 51 subfamily A member 1)
- BRCA2 (BRCA2 DNA repair associated)
- CYP1A2 (cytochrome P450 family 1 subfamily A member 2)
- DECR1 (2,4-dienoyl-CoA reductase 1)
- FANCD2 (FA complementation group D2)
- PSEN1 (presenilin 1)
